Epidermis, Embryos
Danio rerio, singleCellBase

Papers: An improved zebrafish transcriptome annotation for sensitive and comprehensive detection of cell type-specific genes
Tissue: Embryos

Markers, PMID 32831172 (3):
msx2b and1 and2
